Organism: Rattus norvegicus
Source: miEAA, miRWalk GO mature

microRNAs (13):
- rno-let-7a-5p
- rno-let-7d-5p
- rno-let-7e
- rno-let-7e-5p
- rno-miR-145-5p
- rno-miR-290
- rno-miR-30a-5p
- rno-miR-30b-5p
- rno-miR-30c-5p
- rno-miR-30d-5p
- rno-miR-30e-5p
- rno-miR-494-3p
- rno-miR-9a-5p

microRNA set: GO0071456 cellular response to hypoxia
